Organism: Saccharomyces cerevisiae S288C
Source: Gene Ontology annotations
Aspect: molecular function
Evidence codes: IEA electronic annotation; IMP mutant phenotype

Genes annotated directly (1):
- LIP2 (lipoyl(octanoyl) transferase LIP2): enables, IMP PMID:11356580

Genes annotated directly: enables, IEA (8):
DUR12, MSD1, GSH2, ACC1, MIS1, HFA1, PCS60, PET112

Further genes annotated to more specific terms (112):
CPA2, PAN6, QNS1, ATG7, ASN2, SES1, CAB2, GUS1, ATP16, ACS2, ARG1, ATP19, FAU1, ADE57, VAS1, ULA1, ADE12, UBA1, CRS1, RMA1, FRS2, GSH1, FAA1, AIM41, PYC2,
ATP14, DPH6, ATP4, BIO4, FAA4, DED81, YHR020W, ATP2, LSC1, PYC1, DNL4, MSF1, LSC2, MSK1, TRL1, MST1, ADE1, FAA2, UBA3, AOS1, ATP8, FAT1, FOL3, HER2, PBY1,
UBA2, ACS1, MSM1, BPL1, YNL040W, TIM11, DIA4, MSW1, ATP3, ATP1, ATP7, MSR1, ADE3, ATP17, CPA1, ATP15, GLN1, ATP20, WRS1, CDC60, SNZ2, THS1, URA7, GLN4, MET7,
BIO3, ADE6, AIM22, URA2, GRS1, KRS1, TCD2, YDR341C, GUA1, ATP18, URA8, MES1, UBA4, MSE1, ALA1, FAA3, OLI1, TCD1, DPS1, ILS1, MSY1, HTS1, AIM10, GRS2, RRT2,
FRS1, NPT1, SLM5, GTF1, TYS1, NAM2, ISM1, ASN1, ATP5, ATP6, CDC9, BIO1

GO term: ligase activity
Catalysis of the joining of two molecules, or two groups within a single molecule, using the energy from the hydrolysis of ATP, a similar triphosphate, or a pH gradient.
Identifier: GO:0016874
Synonyms: synthetase activity
Parent terms: is a catalytic activity
Child terms with annotated genes: ligase activity, forming carbon-oxygen bonds (37); ligase activity, forming carbon-sulfur bonds (20); ligase activity, forming carbon-nitrogen bonds (43); ligase activity, forming carbon-carbon bonds (4); ligase activity, forming phosphoric ester bonds (3); proton-transporting ATP synthase activity, rotational mechanism (17)
